Organism: Bos taurus
Source: Gene Ontology annotations
Aspect: biological process
Evidence codes: IBA biological aspect of ancestor; IEA electronic annotation; ISS sequence or structural similarity

Genes annotated directly (5):
- CDK5R1 (cyclin dependent kinase 5 regulatory subunit 1): involved in, ISS
- PAX1 (paired box 1): involved in, IBA
- UBR3 (ubiquitin protein ligase E3 component n-recognin 3): involved in, IEA
- OSR2 (odd-skipped related transciption factor 2): involved in, ISS
- SCEL (sciellin): involved in, IEA

Further genes annotated to more specific terms (131):
- ACVR1 (activin A receptor type 1)
- ADAM10 (ADAM metallopeptidase domain 10)
- ALDH1A2 (aldehyde dehydrogenase 1 family member A2)
- ARNT2 (aryl hydrocarbon receptor nuclear translocator 2)
- ATF2 (activating transcription factor 2)
- BAP1 (BRCA1 associated deubiquitinase 1)
- BMP4 (bone morphogenetic protein 4)
- BMP7 (bone morphogenetic protein 7)
- BMPR2 (bone morphogenetic protein receptor type 2)
- CASP8 (caspase 8)
- CELSR1 (cadherin EGF LAG seven-pass G-type receptor 1)
- CHD7 (chromodomain helicase DNA binding protein 7)
- CHRD (chordin)
- CNOT1 (CCR4-NOT transcription complex subunit 1)
- CNOT2 (CCR4-NOT transcription complex subunit 2)
- CNOT3 (CCR4-NOT transcription complex subunit 3)
- COBL (cordon-bleu WH2 repeat protein)
- COL1A1 (collagen type I alpha 1 chain)
- COL2A1 (collagen type II alpha 1 chain)
- CRB2 (crumbs cell polarity complex component 2)
- CUL4A (cullin 4A)
- DACT1 (dishevelled binding antagonist of beta catenin 1)
- DEAF1 (DEAF1 transcription factor)
- DLL1 (delta like canonical Notch ligand 1)
- DLX2 (distal-less homeobox 2)
- DSCAML1 (DS cell adhesion molecule like 1)
- DSP (desmoplakin)
- DVL1 (dishevelled segment polarity protein 1)
- DYNC2I1 (dynein 2 intermediate chain 1)
- E2F7 (E2F transcription factor 7)
- E2F8 (E2F transcription factor 8)
- EDN1 (endothelin 1)
- EDNRA (endothelin receptor type A)
- EIF4A3 (eukaryotic translation initiation factor 4A3)
- EMP2 (epithelial membrane protein 2)
- FGFR2 (fibroblast growth factor receptor 2)
- FLCN (folliculin)
- FOXB1 (forkhead box B1)
- FOXC1 (forkhead box C1)
- FOXC2 (forkhead box C2)
- FOXF1 (forkhead box F1)
- FOXI3 (forkhead box I3)
- FUZ (fuzzy planar cell polarity protein)
- GATA3 (GATA binding protein 3)
- GCM1 (glial cells missing transcription factor 1)
- GGNBP2 (gametogenetin binding protein 2)
- GJA1 (gap junction protein alpha 1)
- GRHL2 (grainyhead like transcription factor 2)
- HAND1 (heart and neural crest derivatives expressed 1)
- HAND2 (heart and neural crest derivatives expressed 2)
- HDAC3 (histone deacetylase 3)
- HES1 (hes family bHLH transcription factor 1)
- HINFP (histone H4 transcription factor)
- HOPX (HOP homeobox)
- HORMAD1 (HORMA domain containing 1)
- HOXA1 (homeobox A1)
- HOXA11 (homeobox A11)
- HOXA2 (homeobox A2)
- HOXA3 (homeobox A3)
- HOXB4 (homeobox B4)
- HOXC11 (homeobox C11)
- HOXC9 (homeobox C9)
- HOXD11 (homeobox D11)
- HOXD3 (homeobox D3)
- HOXD9 (homeobox D9)
- IGF2 (insulin like growth factor 2)
- IRX5 (iroquois homeobox 5)
- KAT5 (lysine acetyltransferase 5)
- KBTBD8 (kelch repeat and BTB domain containing 8)
- KLHL12 (kelch like family member 12)
- LFNG (LFNG O-fucosylpeptide 3-beta-N-acetylglucosaminyltransferase)
- LMO4 (LIM domain only 4)
- LRP2 (LDL receptor related protein 2)
- LRP6 (LDL receptor related protein 6)
- MARCKS (myristoylated alanine rich protein kinase C substrate)
- MEGF8 (multiple EGF like domains 8)
- MESP1 (mesoderm posterior bHLH transcription factor 1)
- MESP2 (mesoderm posterior bHLH transcription factor 2)
- MTHFD1L (methylenetetrahydrofolate dehydrogenase (NADP+ dependent) 1 like)
- NASP (nuclear autoantigenic sperm protein)
- NBN (nibrin)
- NIPBL (NIPBL cohesin loading factor)
- NKX3-1 (NK3 homeobox 1)
- NOG (noggin)
- NOLC1 (nucleolar and coiled-body phosphoprotein 1)
- NPM2 (nucleophosmin/nucleoplasmin 2)
- NRBP1 (nuclear receptor binding protein 1)
- OSR1 (odd-skipped related transcription factor 1)
- OXTR (oxytocin receptor)
- PDGFRA (platelet derived growth factor receptor alpha)
- PEF1 (penta-EF-hand domain containing 1)
- PHACTR4 (phosphatase and actin regulator 4)
- PKD1 (polycystin 1, transient receptor potential channel interacting)
- PKD2 (polycystin 2, transient receptor potential cation channel)
- PLCG1 (phospholipase C gamma 1)
- PLK4 (polo like kinase 4)
- PLXNA2 (plexin A2)
- PLXNB2 (plexin B2)
- PRICKLE1 (prickle planar cell polarity protein 1)
- PRL (prolactin)
- PTCH1 (patched 1)
- RIPPLY3 (ripply transcriptional repressor 3)
- SCRIB (scribble planar cell polarity protein)
- SEMA3C (semaphorin 3C)
- SIX1 (SIX homeobox 1)
- SIX4 (SIX homeobox 4)
- SLC39A12 (solute carrier family 39 member 12)
- SRF (serum response factor)
- SSBP3 (single stranded DNA binding protein 3)
- SULF1 (sulfatase 1)
- SULF2 (sulfatase 2)
- TBX18 (T-box transcription factor 18)
- TBX2 (T-box transcription factor 2)
- TCOF1 (treacle ribosome biogenesis factor 1)
- TFAP2A (transcription factor AP-2 alpha)
- TFAP2C (transcription factor AP-2 gamma)
- TFEB (transcription factor EB)
- TGFB1 (transforming growth factor beta 1)
- TMED2 (transmembrane p24 trafficking protein 2)
- TMEM107 (transmembrane protein 107)
- TRAF6 (TNF receptor associated factor 6)
- TRIM71 (tripartite motif containing 71)
- TRIP6 (thyroid hormone receptor interactor 6)
- TWIST1 (twist family bHLH transcription factor 1)
- UCMA (upper zone of growth plate and cartilage matrix associated)
- VIM (vimentin)
- VPS54 (VPS54 subunit of GARP complex)
- WDR74 (WD repeat domain 74)
- WNT5A (Wnt family member 5A)
- ZP3 (zona pellucida glycoprotein 3)
- ZPR1 (ZPR1 zinc finger)

GO term: embryo development ending in birth or egg hatching
The process whose specific outcome is the progression of an embryo over time, from zygote formation until the end of the embryonic life stage. The end of the embryonic life stage is organism-specific and may be somewhat arbitrary; for mammals it is usually considered to be birth, for insects the hatching of the first instar larva from the eggshell.
Identifier: GO:0009792
Parent terms: is a embryo development; is a animal gross anatomical part developmental process
Child terms with annotated genes: chordate embryonic development (130); embryonic process involved in female pregnancy (1); fetal process involved in parturition (1)
